Pathway: IL4
Organism: Homo sapiens
Source: NetPath, ConsensusPathDB

Genes (63):
- IRS1 (insulin receptor substrate 1)
- H3C14 (H3 clustered histone 14)
- STAM (signal transducing adaptor molecule)
- SOCS1 (suppressor of cytokine signaling 1)
- NCOA3 (nuclear receptor coactivator 3)
- PIK3R1 (phosphoinositide-3-kinase regulatory subunit 1)
- IKBKB (inhibitor of nuclear factor kappa B kinase subunit beta)
- ATF2 (activating transcription factor 2)
- INPP5D (inositol polyphosphate-5-phosphatase D)
- IL13 (interleukin 13)
- STAT5B (signal transducer and activator of transcription 5B)
- CD40 (CD40 molecule)
- SHC1 (SHC adaptor protein 1)
- MAPK8 (mitogen-activated protein kinase 8)
- PLCG2 (phospholipase C gamma 2)
- H3C13 (H3 clustered histone 13)
- MAPK11 (mitogen-activated protein kinase 11)
- TYK2 (tyrosine kinase 2)
- IL4 (interleukin 4)
- PRKCZ (protein kinase C zeta)
- CEBPA (CCAAT enhancer binding protein alpha)
- IRS2 (insulin receptor substrate 2)
- SPI1 (Spi-1 proto-oncogene)
- CREBBP (CREB binding lysine acetyltransferase)
- NFKBIA (NFKB inhibitor alpha)
- CXCR4 (C-X-C motif chemokine receptor 4)
- ELK1 (ETS transcription factor ELK1)
- CHUK (component of inhibitor of nuclear factor kappa B kinase complex)
- ETS1 (ETS proto-oncogene 1, transcription factor)
- CBL (Cbl proto-oncogene)
- EP300 (EP300 lysine acetyltransferase)
- NFKB1 (nuclear factor kappa B subunit 1)
- CEBPB (CCAAT enhancer binding protein beta)
- STAT6 (signal transducer and activator of transcription 6)
- JAK1 (Janus kinase 1)
- IL4R (interleukin 4 receptor)
- AKT1 (AKT serine/threonine kinase 1)
- GRK3 (G protein-coupled receptor kinase 3)
- IL13RA1 (interleukin 13 receptor subunit alpha 1)
- PTPN6 (protein tyrosine phosphatase non-receptor type 6)
- PIK3R2 (phosphoinositide-3-kinase regulatory subunit 2)
- PTK2 (protein tyrosine kinase 2)
- STAT1 (signal transducer and activator of transcription 1)
- DOK2 (docking protein 2)
- STAT3 (signal transducer and activator of transcription 3)
- PTPN11 (protein tyrosine phosphatase non-receptor type 11)
- JAK2 (Janus kinase 2)
- MAPK3 (mitogen-activated protein kinase 3)
- PRKCD (protein kinase C delta)
- SYK (spleen associated tyrosine kinase)
- MAPK14 (mitogen-activated protein kinase 14)
- H3C15 (H3 clustered histone 15)
- RPS6KB1 (ribosomal protein S6 kinase B1)
- IL2RG (interleukin 2 receptor subunit gamma)
- PIK3CA (phosphatidylinositol-4,5-bisphosphate 3-kinase catalytic subunit alpha)
- SND1 (staphylococcal nuclease and tudor domain containing 1)
- BAD (BCL2 associated agonist of cell death)
- JAK3 (Janus kinase 3)
- GRB2 (growth factor receptor bound protein 2)
- H3-4 (H3.4 histone, cluster member)
- MAPK1 (mitogen-activated protein kinase 1)
- FES (FES proto-oncogene, tyrosine kinase)
- PIK3CD (phosphatidylinositol-4,5-bisphosphate 3-kinase catalytic subunit delta)
